Organism: Homo sapiens
Source: Harmonizome dataset TISSUES Text-mining Tissue Protein Expression Evidence Scores
Set type: tissue
Association: protein-tissue associations from automated text-mining of biomedical literature
Measurement: association by text-mining

Genes (88):
ZNF830, CCT6B, ZP3, EFTUD2, RAD51D, EMD, KIF22, DCAF7, BANF1, HSPE1, IZUMO1, SMR3B, RBPJL, KIF4A, POLE, AGL, TOPBP1, YIPF2, AGPS, PSMB1, LEMD3, ALDH18A1, POLD1, TBPL1, PIWIL1,
RBBP4, INCENP, CDK20, ATP1A4, PMP2, GYG1, SLC2A8, COIL, AP2B1, GAPDH, SLC2A12, ATP1A1, NIN, STAU1, CHEK1, OMD, TP53INP1, HOXD13, CACNA1B, UNK, SRSF2, KLK15, PYCR1, RAD50, TUBA1A,
MRE11, WEE1, ISG15, WARS1, MSH6, SLC5A8, PGM1, MCM7, GNRH1, H2BC1, UBE2S, HNRNPDL, HNRNPC, LIG3, ATM, CYCS, TPI1, SARS1, FBXO17, GDF9, CDC25C, MMUT, RBPJ, H3-7, H3-3A,
H3-3B, CD9, SERPINA4, HSPA8, DICER1, GUSB, MYB, ANXA1, PPP1R12A, MECOM, ANXA2, KLF10, NALF2

Gene set: ovum
A female gamete. (BRENDA Tissue and Enzyme Source Ontology, BTO_0003801)
